Organism: Homo sapiens
Source: ChEA3 tissue library, osteoblast
Content: genes co-expressed with the factor in samples of this tissue

Co-expressed genes (300):
CRISP2, CTAGE13P, ERVW-2, IGLC7, OR2M3, RP1-153P14.3, RP11-108B14.1, RP11-321E2.5, RP11-505K1.1, RP11-56P9.11, TRAV38-2DV8, VN1R64P, ZNF519P1, AC073072.6, AC006133.7, FAM27E4, RP1-229K20.8, RP11-338I24.1, RP11-510D21.2, TOMM22P3, WDR95P, AC110754.3, AC124944.4, AE000661.36, ATP5MC1P8,
CCND2P1, CTD-2533K21.3, EI24P4, GPRC6A, HLFP1, IFNA7, IGKV2D-14, IGLJ2, IGLVI-56, LL22NC03-30E12.10, MTCYBP12, MTND1P4, MTND6P33, OR2AH1P, OR4Q3, OR51G2, P2RY10BP, RP11-1217F2.18, RP11-2A1.1, RP11-326A19.2, RP11-432M8.14, RP11-432M8.3, RP11-502F1.2, RP11-565H13.3, RP11-6B19.3,
RP11-814M22.2, RP4-799G3.2, SNRPCP18, ELOCP35, TRAV9-1, ZNF971P, AC003958.6, ASS1P4, CYP4A27P, OR2M4, OR4X1, RARRES2P11, OR52M2P, VN1R70P, RP11-925D8.3, LCE4A, RP11-187E13.3, RAB9BP1, RP11-88E18.1, HES3, TRIM64EP, GTSF1L, OR4D7P, GARIN3P1, OR10T2,
ROBO2P1, RP11-738O11.9, TAAR9, CIMIP4, THAP12P4, TMEM248P1, AC138472.4, STARP1, DPPA2P3, OR4A15, OR2B7P, OR8D4, NMNAT1P1, AC009310.1, VN1R21P, RP11-225B17.1, SSU72L6, KATNBL1P4, CTB-23I7.1, RP13-379L11.3, AGGF1P6, CGB5, KIR2DL1, CYP4F9P, RP11-104C4.2,
SLX9P1, IGLV2-28, RP11-147B8.4, OR2Q1P, SERPINA7, AC018634.9, CTD-2008P7.7, GRXCR1, LYPLA2P3, MED28P4, OR13Z1P, OR2AM1P, TSEN15P3, NUTF2P4, RP11-1H8.1, IGLV3-1, RP11-1036E20.7, PYHIN5P, KRT18P46, RP11-157L10.1, RP11-432M8.16, RP11-769N21.2, KRTAP9-1, RP11-111A24.1, OR4A42P,
CEACAMP2, OR7E31P, CCNG1P1, CTD-2119L1.1, CYP2C44, OR2T11, SPATA31D5P, KRT72, RP11-467I20.5, OR52S1P, RBMY1HP, SLC35G4, KRT8P38, OR52X1P, RP11-582E3.5, MOXD2P, GXYLT1P3, MRM3P2, RNF10P1, RP11-294C11.8, PAXBP1P1, PUDPP1, FAM90A27P, VMO1, IQCF2,
IGLV9-49, PAGE1, TPSD1, HBG1, CYP4Z2P, KIR2DL2, SRP72P1, RP11-716A19.3, FADS2B, NUCKS1P1, ALOX15P2, KRT18P45, TECTB, DIRAS3, MYO5BP3, RP11-793H4.1, RP11-341D18.6, RP11-30M20.1, KIR3DS1, PRM1, RPL21P109, OR7E23P, RP11-507K13.4, OR6K3, RP11-288C17.3,
RP11-126O22.2, RP11-140I16.2, SNRPBP1, KRT18P42, RP11-480G3.1, LELP1, AP000867.14, RPL36P19, WNT7B, RP11-735A19.2, IGHGP, RP11-147K6.2, AC068831.17, RP11-83M16.4, AC010967.1, DAO, PTPRN, OR51Q1, GLYATL3, FARSBP1, HNRNPA3P8, KCNG1, COX6B1P3, OR7E86P, RP11-172C16.5,
PDCL3P6, HMGB3P11, SP6, RP11-332P22.2, NPY4R2, RP11-615I2.3, BPIFA3, IGHV3-7, MTCYBP3, BHLHA15, GUSBP8, RP11-666A20.3, HTR3C, ALDH7A1P3, DUX4L32, SPATA31A1, CTC-459F4.7, GALNT14, OR4X2, OR2L5, ARMH2, AKR1B1P4, AC115115.4, ZCCHC13, IGKV2OR2-1,
TRAV22, ANKRD54P1, KRTAP23-1, LRFN1, NOTUM, AP000949.1, OR4D9, CTB-60E11.11, CCNT2P1, RBM22P13, NECAP1P1, H2BW1, RP11-986G18.3, CARMIL2, PPY2P, FMO8P, IFNWP5, KNOP1P1, AP005242.1, HNRNPA1P34, KRT8P1, WASF1P1, HNRNPA1P24, RPL23AP19, CTD-2299E8.1,
NPAP1P4, RPL35AP31, OR2G3, BPIFB3, RP11-713P14.1, NXF2B, CTD-2007F2.1, PUDPP3, RP11-449D8.3, SPATA31D2P, ZFP64P1, RP11-756D7.1, CSF2RBP1, LCE6A, APCDD1L, TAS2R40, SERPINB13, TACC1P1, GRID1, RP11-606P2.1, KRT13, AUNIP, OR5BS1, CTB-31N19.4, RP11-142C4.4,
RP11-578F21.4, RP11-787D11.1, SCGN, CTB-51E13.1, TUBAL3, RP11-240B13.2, OR5AU1, SERPINA4, AC007389.2, CLEC4F, RP11-616L12.4, TSPAN7, HOMER2, CLUHP11, ADGRE3, RCN1P1, KATNBL1P6, SLC31A1P1, AC084121.17, IGLV1-41, DHRS7C, SDCBP2P1, AC009413.2, RP5-905H7.10, MAPK6P4

Transcription factor: SP7 (Sp7 transcription factor)
